Organism: Mus musculus
Source: miEAA, GO Annotations indirect mature

microRNAs (2):
mmu-miR-15a-5p, mmu-miR-9-5p

microRNA set: L-glutamine:sodium symporter activity (GO:0140902)
